Kinase: ATR (ATR checkpoint kinase)
Species: Homo sapiens
Database: KEA3, PTMsigDB library
Content: substrates from PTMsigDB

Substrates (61):
AKAP12, ATM, ATR, ATRIP, BLM, BORA, BRCA1, CCAR2, CCDC82, CDKN2A, CGGBP1, CHEK1, CHEK2, CHTF18, CNOT2, CREB1, CUX1, DAXX, DBF4, DCK, DCLRE1C, E2F1, EWSR1, FANCA, FANCD2,
FARSA, GINS2, GPS1, HUWE1, IRS1, KMT2A, MARCKSL1, MCM2, MCM3, MDC1, MDM2, MLH1, NBN, NPM1, PHF14, POLH, PRKDC, RAD17, RASSF1, RBBP8, RPA2, SIAH1, SMARCAL1, SMARCC2, SMC1A,
SP1, SUGP2, SUN2, TP53, TUT1, UIMC1, VCP, WRN, XPA, XRCC3, ZSCAN5A
